# EGR1_ENCODE

Organism: Homo sapiens
Source: Enrichr library ENCODE and ChEA Consensus TFs from ChIP-X
Set type: target genes near binding peaks of a transcription factor in ChIP experiments

Genes (537):
AAMP ABI2 ACAD9 ACADM ACADVL ACTR10 ADAR ADRM1 AGO3 AIDA AKAP11 AKR7A2 AMZ2 AMZ2P1 ANAPC13 ANKEF1 ANKMY2 ANXA5 AP1S3 AP2M1 APOBEC3B APOM APRT ARF3 ARHGEF26
ARHGEF26-AS1 ARID4B ARL1 ARL3 ARPC4 ARPC4-TTLL3 ARPC5L ATAD2 ATG101 ATP13A1 ATP5F1D ATP5MK ATP6V1C1 ATP6V1G1 ATRN ATXN2L AUNIP AVPI1 B3GALNT2 BABAM2 BAZ2B BCDIN3D BCKDK BNIP2 BOK
BOK-AS1 BPNT2 BROX BTBD1 BTF3L4 BZW1 BZW2 C11orf68 C19orf73 C21orf91 C2CD3 C2orf15 C2orf42 C8G C9orf72 CAAP1 CACNA1H CARD19 CARM1 CARNMT1 CARS2 CASD1 CBL CBX3 CCDC107
CCDC57 CCND3 CCNI CCNK CCNT1 CD164 CD59 CD63 CDC26 CDC42BPG CDC42EP1 CDC73 CENPQ CENPU CENPW CEP131 CEP57 CEP63 CEP72 CEP95 CERS6 CHAMP1 CHRAC1 CIPC CLP1
CLPX CLTC CLUH CNOT2 CNOT9 COA6 COG1 COL1A1 COPS7A COX5A COX5B COXFA4 CPEB3 CPPED1 CSAD CSTF3 CTDNEP1 CYP20A1 DBF4B DCUN1D2 DCUN1D3 DDX20 DDX5 DDX59 DENND4A
DENR DIAPH1 DICER1 DICER1-AS1 DIDO1 DIPK2A DLG4 DNAJA1 DNAJC11 DNAJC15 DNAJC7 DNALI1 DOLK DOP1A DPH1 DPY19L1 DRAP1 DSTYK DYRK3 E2F6 EARS2 EDC4 EEA1 EIF1B EIF3B
EIF4G1 EIF5A ELK1 ELP5 ENKUR ENOPH1 ENTR1 EPAS1 ERCC6L2 ERCC6L2-AS1 ERF ERICH1 ESPL1 ESYT1 EXOSC1 FAM120A FAM120AOS FAM131A FAM168A FAM174C FAM20B FAM234A FAM3C FAM76B FAN1
FBXL20 FBXW5 FCHSD2 FDX1 FIZ1 FOXH1 FRS3 FUS GADD45B GAN GAS5 GBE1 GGPS1 GID8 GJA3 GLYCTK GNG5 GNS GOT1 GPR107 GPR157 GPX4 GTF2B GTF2IRD2 GXYLT1
HCN3 HCST HES1 HIBADH HMGN2 HNRNPA2B1 HNRNPAB HNRNPD HNRNPDL HNRNPLL HSPA4 HSPA8 HSPB1 IER2 IER3 IFT122 IFT20 IL4R IMPDH2 ING2 ING4 INKA2 INTS1 INTS4 IPO8
IPPK IREB2 ISL2 ITFG1 JAGN1 JPX KAT7 KBTBD2 KBTBD6 KDELR3 KDM1A KDM5C KDM7A KEAP1 KIAA0319L KIF13B KLF10 KLF13 KMT2D LAMP1 LAP3 LARGE1 LCMT1 LENG8 LINC00265
LMBR1 LNP1 LOC100128164 LOC100131347 LOC100289230 LOC389247 LOC644961 LOC652276 LONP2 LRRC27 LSM14B LSS LYRM1 LYSMD3 MAK16 MALAT1 MAN2A2 MAP3K1 MAP3K6 MAPK1 MAPK6 MARCHF10 MARCHF5 MARK3 MASTL
MBD4 MBD5 MBLAC2 MCIDAS MCM3AP-AS1 MCRIP2 MED10 MED9 MELTF-AS1 MEX3B MEX3C MGST3 MICU1 MIPEP MIR3124 MIR375 MIR4515 MKI67 MKKS MMAA MMUT MORC2 MRPS33 MSTO2P MTRES1
MYB MYO9A MZT2B NAB1 NAB2 NACC1 NAF1 NCDN NEDD4L NFKBID NIPSNAP1 NKIRAS2 NKTR NME1 NME1-NME2 NOP53 NPLOC4 NR1D2 NT5DC2 NTAN1 NUCKS1 NUP188 ORAI1 ORC4 OTUD7B
PABPC1 PABPC1L PACRG PAK4 PCBP2 PCM1 PCOTH PDCD11 PDIA6 PDSS2 PEX2 PGD PHF14 PHKB PIGP PIMREG PJVK PLA2G15 PLBD2 PLEKHA4 PLEKHJ1 PLOD3 PMPCA PNISR PNKD
POC1A POLA2 POLG POLR1C POLR3G PPFIA1 PPFIA3 PPME1 PPP1R3F PPP3CB PRICKLE4 PRKACA PRKN PRKRA PRPF4 PRPF40B PRR14L PTGER2 PTGES2 PTP4A1 PTP4A2 PTPN7 PTPRE RAB7A RAD23B
RAPGEF6 RASA1 RASGEF1B RBKS RBM25 RBM39 REV1 RFX2 RFX3 RLF RMRP RNF139 RNF145 RNF168 RNF19A RNF32 RNF32-DT RPS2 RPS3A RSBN1 RTF2 RTKN SCARNA2 SCN8A SDCBP
SEC22C SEC62 SECISBP2 SEH1L SELENOW SETD3 SETX SF3A2 SFPQ SFXN2 SH3BP5L SH3GL3 SIRAL2 SIRT1 SKIL SLC11A2 SLC25A4 SLC25A5 SLC25A5-AS1 SLC29A2 SLC30A6 SLC36A1 SLC66A1 SLC66A2 SLC9A8
SLC9D1 SLF2 SLX4IP SMG7-AS1 SMIM14 SMPD1 SMPD4 SMYD5 SNAI1 SNAPC2 SNHG9 SNORA64 SNORA78 SNORD74 SNORD75 SNORD76 SNRPA1 SOCS4 SOX12 SPAG9 SPATA24 SPATA2L SPMIP3 SPRYD4 SPTSSA
SSR3 STAT1 STRADA STX10 SURF1 SURF2 SYDE2 SYN1 SYT5 TADA3 TAF8 TBL3 TCAF1 TFRC THNSL1 THOC6 THOP1 TMEM131 TMEM161B TMEM170B TMEM222 TMEM50B TMEM87B TMEM9B TNFAIP1
TOM1 TOMM70 TOPORS TPT1 TRA2B TRERF1 TSC22D3 TSLIG3C TSTD1 TTC3 TUBA1A TUBB2A TUG1 TUT7 TXNDC12 U2AF1 UBC UBFD1 UBL3 UCHL3 UPF3A UQCC5 USE1 USP3 USP37
UXS1 VPS26A WBP4 WDHD1 WDR7 WRNIP1 YEATS2 YIPF3 YME1L1 YTHDF2 ZBTB2 ZBTB37 ZC2HC1A ZC3H18 ZC3H4 ZCCHC12 ZCCHC9 ZDHHC12 ZDHHC16 ZDHHC17 ZDHHC23 ZFAND4 ZFP14 ZMIZ1 ZNF3
ZNF335 ZNF354B ZNF384 ZNF410 ZNF48 ZNF524 ZNF652 ZNF740 ZNF768 ZNF786 ZNHIT1 ZNHIT2
